# Dlx5

Organism: Mus musculus
Source: miEAA, miRTarBase mature

microRNAs (3):
- mmu-miR-124-3p
- mmu-miR-200a-3p
- mmu-miR-141-3p
